Organism: Homo sapiens
Source: Enrichr library lncHUB lncRNA Co-Expression
Set type: genes whose expression correlates most with the named gene across public RNA-seq samples
Resource: https://amp.pharm.mssm.edu/lnchub/

Genes (100):
ADGRG1, APH1B, ASPNAT, BBS1, BBS2, BBS5, BEX4, C12orf76, C22orf39, C3orf18, CARF, CDIP1, CDKL3, CHST10, CLASP2, CLCN6, COA5, CRTC1, DCAKD, DNAJC18, ENTREP1, EPM2AIP1, FAM120C, FAM168A, FAM218A,
FAM229B, FRMPD3, FYN, GPRC5B, GRAMD2B, GRIK4, GRIK5, GRK4, HDHD2, ICA1L, ID4, IGIP, IQCK, KAT2B, KLHDC1, KPNA5, LYRM7, LYRM9, MOCS1, MORN4, MYEF2, NCAM1, NDFIP1, NICN1, NUDT3,
PCDHGA8, PCDHGB4, PDE8B, POU6F1, RCBTB1, RIC3, RILPL1, RNF146, RNF180, RRAGD, RUFY3, SALL1, SALL2, SHISA4, SLC25A23, SNTA1, SOX6, STK33, TBC1D5, TLCD5, TMT1A, TTYH2, UBE2D4, USP11, USP51,
UST, VPS11, WASF3, WDR19, WDR41, WDR48, ZBED3, ZBTB47, ZDHHC15, ZFP2, ZHX3, ZKSCAN7, ZMAT1, ZNF135, ZNF177, ZNF425, ZNF512, ZNF559-ZNF177, ZNF608, ZNF660, ZNF843, ZNF853, ZSCAN18, ZSCAN26, ZSCAN30

Gene list: ZBED3-AS1
